Organism: Homo sapiens
Source: miEAA, miRPathDB GO Biological process mature

microRNAs (9):
- hsa-miR-29c-3p
- hsa-miR-200c-3p
- hsa-miR-145-5p
- hsa-miR-29a-3p
- hsa-miR-34a-5p
- hsa-miR-29b-3p
- hsa-miR-506-3p
- hsa-miR-96-5p
- hsa-miR-34c-5p

microRNA set: response to hyperoxia
